Organism: Mus musculus
Source: Enrichr library MGI Mammalian Phenotype 2017
Set type: genes associated with a phenotype

Genes (43):
Acvrl1, Adam19, Agtr2, Ankrd17, Bach1, Bmp4, Cacnb3, Calcrl, Ccm2, Crk, Cxcl12, Cxcr4, Des, Dll4, Efemp2, Eln, Eng, Enpp1, Fn1, Gpr4, Itga7, Klf2, Ltbp1, Map3k7, Mapk7,
Mir145a, Myocd, Notch3, Nppa, Parva, Pdgfb, Plekha1, Plxnd1, Ptprj, Rapgef1, Rock1, S1pr1, Sgcb, Sgpl1, Shc1, Shh, Stk11, Tgfbr1

Gene list: MP:0005592 abnormal vascular smooth muscle morphology
